Organism: Homo sapiens
Source: GenCC gene-disease validity submissions

Genes (1):
- EMC1 (ER membrane protein complex subunit 1): moderate (autosomal recessive, Ambry Genetics); strong (autosomal recessive, Labcorp Genetics (formerly Invitae)) PMID:23105016 PMID:26572623; strong (autosomal recessive, G2P) PMID:23105016 PMID:26942288; limited (autosomal dominant, G2P) PMID:26942288 PMID:28327206

Disease: cerebellar atrophy, visual impairment, and psychomotor retardation;
Identifier: MONDO:0014811
